microRNA set: ACGCCGG
Species: Gallus gallus
Database: miEAA, miRBase Seed family mature

microRNAs (1):
- gga-miR-12288-5p
